# MI neuron

Organism: Caenorhabditis elegans
Source: WormBase anatomy annotations

Neuron class of one pharyngeal motor neuron/interneuron.

Genes expressed here (23):
- acc-1 (Acetylcholine-gated chloride channel subunit acc-1;Ligand-gated ion channel 50): WBPaper00049020 | enriched, WBPaper00065841
- ahr-1 (Aryl hydrocarbon receptor protein 1): WBPaper00013450 | enriched, WBPaper00065841
- C10C6.7 (uncharacterized protein): WBPaper00049336 | enriched, WBPaper00061651; WBPaper00065841
- ceh-34 (Homeobox protein ceh-34): WBPaper00037049; WBPaper00060123 | enriched, WBPaper00061651; WBPaper00065841
- ceh-45 (Homeobox domain-containing protein): WBPaper00060123 | enriched, WBPaper00061651; WBPaper00065841
- dop-5 (G-protein coupled receptors family 1 profile domain-containing protein): WBPaper00050525 | enriched, WBPaper00065841
- eat-4 (Major facilitator superfamily (MFS) profile domain-containing protein;putative vesicular glutamate transporter eat-4): WBPaper00044482
- exc-7 (RRM domain-containing protein): WBPaper00058767 | enriched, WBPaper00061651; WBPaper00065841
- fax-1 (Nuclear hormone receptor family member fax-1): WBPaper00003941
- glr-7 (GLutamate Receptor family (AMPA)): WBPaper00004567
- glr-8 (Ionotropic glutamate receptor L-glutamate and glycine-binding domain-containing protein): WBPaper00004567; WBPaper00060815
- his-9 (Histone H3): WBPaper00040574
- inx-5 (Innexin-5): WBPaper00034741
- lgc-38 (Gamma-aminobutyric acid receptor subunit beta): WBPaper00050266 | enriched, WBPaper00061651; WBPaper00065841
- lin-41 (Protein lin-41): WBPaper00061922
- lite-1 (High-energy light unresponsive protein 1): WBPaper00046411 | enriched, WBPaper00065841
- nlp-3 (Neuropeptide-Like Protein): WBPaper00004975 | enriched, WBPaper00061651
- pnc-1 (nicotinamidase): WBPaper00045161
- rig-6 (Contactin rig-6): uncertain, WBPaper00033047
- sams-5 (putative S-adenosylmethionine synthase 5): WBPaper00037739
- sng-1 (Synaptogyrin homolog 1): WBPaper00039786
- unc-47 (Vesicular GABA transporter): WBPaper00050266
- unc-8 (Degenerin unc-8): WBPaper00060815

Genes expressed here: WBPaper00060123 (16):
alr-1, ceh-100, ceh-18, ceh-21, ceh-30, ceh-38, ceh-39, ceh-41, ceh-44, ceh-48, ceh-58, ceh-74, ceh-79, ceh-82, ceh-88, ceh-89

Genes expressed here: enriched, WBPaper00061651 (90):
- tag-120 (Transmembrane BAX inhibitor motif-containing protein 4)
- eef-1A.2 (Elongation factor 1-alpha)
- hsp-16.2 (Heat shock protein hsp-16.2;SHSP domain-containing protein)
- sbt-1 (Neuroendocrine protein 7B2)
- hil-3 (Histone H1.3)
- ZK792.7 (Calcineurin-like phosphoesterase domain-containing protein;Inner membrane protein)
- rps-9 (Small ribosomal subunit protein uS4)
- pab-1 (Polyadenylate-binding protein)
- unc-49 (Gamma-aminobutyric acid receptor subunit beta;Neur_chan_memb domain-containing protein;Neurotransmitter-gated ion-channel ligand-binding domain-containing protein;Neurotransmitter-gated ion-channel transmembrane domain-containing protein;uncharacterized protein)
- rpl-4 (Large ribosomal subunit protein uL4)
- F27C1.2 (Copper transport protein)
- cab-1 (Protein cab-1)
- rpl-13A (Large ribosomal subunit protein uL13)
- ubq-1 (Ubiquitin-related)
- F44E5.5 (Heat shock protein 70)
- flp-34 (FMRF-Like Peptide)
- egl-21 (Carboxypeptidase E)
- W05H12.1 (Activin_recp domain-containing protein)
- C15H9.9 (Protein sleepless)
- rps-27 (Small ribosomal subunit protein eS27)
- ran-1 (GTP-binding nuclear protein ran-1)
- casy-1 (Calsyntenin C-terminal domain-containing protein;Secreted calsyntenin-1)
- pghm-1 (putative peptidylglycine alpha-hydroxylating monooxygenase 1)
- his-72 (Histone H3.3 type 2)
- tspo-1 (TspO/MBR family protein)
- C30E1.9 (ncRNA)
- rps-25 (Small ribosomal subunit protein eS25)
- tos-1 (Target Of Splicing)
- hsp-110 (Heat shock protein 110)
- rpl-3 (Large ribosomal subunit protein uL3)
- rpl-27A (Large ribosomal subunit protein uL15)
- mstr-1 (AN1-type domain-containing protein)
- rpl-35 (Large ribosomal subunit protein uL29)
- cyp-33C8 (CYtochrome P450 family)
- hsp-16.41 (Heat shock protein Hsp-16.41)
- rps-5 (Small ribosomal subunit protein uS7)
- rpl-24 (Large ribosomal subunit protein eL24)
- rpl-37.2 (Large ribosomal subunit protein eL37)
- linc-7 (ncRNA)
- rps-3 (Small ribosomal subunit protein uS3)
- cgp-1 (GTP-binding protein cgp-1;GTP_EFTU_D3 domain-containing protein)
- rpl-11.2 (Large ribosomal subunit protein uL5B)
- egl-3 (Neuroendocrine convertase 2)
- rpl-5 (Large ribosomal subunit protein uL18)
- F10E7.9 (Amino acid permease/ SLC12A domain-containing protein)
- nosr-1 (BZIP domain-containing protein)
- pan-1 (P-granule-associated novel protein 1)
- rps-7 (Small ribosomal subunit protein eS7)
- rpl-10L (Large ribosomal subunit protein uL16)
- rpl-41.2 (60S ribosomal protein L41)
- rpl-6 (Large ribosomal subunit protein eL6)
- nrsn-1 (uncharacterized protein)
- F38B7.3 (PH domain-containing protein)
- rpl-36 (Large ribosomal subunit protein eL36)
- rpl-39 (Large ribosomal subunit protein eL39)
- F13H10.6 (Cysteine-rich transmembrane CYSTM domain-containing protein)
- mfsd-6 (Major facilitator superfamily associated domain-containing protein)
- rps-3A (Small ribosomal subunit protein eS1)
- rps-28 (Small ribosomal subunit protein eS28)
- rpl-7 (Large ribosomal subunit protein uL30)
- fau-1 (Ubiquitin-like domain-containing protein)
- rpl-38 (Large ribosomal subunit protein eL38)
- Y72A10A.1 (F-box domain-containing protein;F-box/FBD/LRR-repeat protein;FBD domain-containing protein)
- tpra-1 (Transmembrane protein adipocyte-associated 1 homolog)
- rps-11 (Small ribosomal subunit protein uS17)
- rps-26 (Small ribosomal subunit protein eS26)
- F44E5.4 (Heat shock protein 70)
- gst-5 (glutathione transferase;putative glutathione S-transferase 5)
- xbp-1 (X-box-binding protein 1)
- rps-19 (Small ribosomal subunit protein eS19)
- rplp-0 (Large ribosomal subunit protein uL10)
- rpl-34 (Large ribosomal subunit protein eL34)
- rps-14 (Small ribosomal subunit protein uS11)
- T19D12.6 (Laminin G domain-containing protein)
- T28D9.1 (uncharacterized protein)
- unc-119 (Protein unc-119)
- mbf-1 (HTH cro/C1-type domain-containing protein)
- rpl-21 (Large ribosomal subunit protein eL21)
- T02E9.5 (uncharacterized protein)
- R02F2.1 (Cyclin-like domain-containing protein)
- rpl-37A (Large ribosomal subunit protein eL43)
- zip-2 (Transcription factor zip-2)
- rpl-19 (Large ribosomal subunit protein eL19)
- sars-1 (putative serine--tRNA ligase, cytoplasmic)
- rps-29 (Small ribosomal subunit protein uS14)
- hsp-16.11 (Heat shock protein Hsp-16.1/Hsp-16.11)
- mdt-26 (TFIIS N-terminal domain-containing protein)
- rop-1 (RNA-binding protein RO60)
- hsp-90 (Heat shock protein 90)
- nhr-84 (Nuclear Hormone Receptor family)

Genes expressed here: enriched, WBPaper00061651; WBPaper00065841 (67):
- C01G5.25 (uncharacterized protein)
- C05D12.7 (uncharacterized protein)
- C08G9.1 (Activin_recp domain-containing protein)
- C09D4.1 (putative MFS-type transporter C09D4.1)
- C09F12.3 (G-protein coupled receptors family 1 profile domain-containing protein)
- C34B4.3 (G_PROTEIN_RECEP_F1_2 domain-containing protein)
- C34F6.10 (Fibronectin type-III domain-containing protein)
- C44H4.8 (uncharacterized protein)
- col-76 (Nematode cuticle collagen N-terminal domain-containing protein)
- degt-1 (Acid-sensing ion channel 1)
- dig-1 (Mesocentin)
- dma-1 (LRRCT domain-containing protein)
- eya-1 (Protein phosphatase eya-1)
- F13D2.1 (Alpha-2-macroglobulin domain-containing protein)
- F14B6.2 (Lactamase_B domain-containing protein)
- F16B4.6 (MT domain-containing protein;RNA-directed DNA polymerase)
- F29B9.5 (Thioredoxin domain-containing protein)
- F32D8.15 (Anti-sigma factor)
- F56F10.2 (F-box domain-containing protein)
- flp-13 (SPSAVPLIRF-amide)
- flp-6 (QQDSEVEREMM)
- glb-19 (Globin domain-containing protein)
- glb-24 (Globin domain-containing protein)
- gpx-1 (Glutathione peroxidase 1)
- H04M03.12 (Ras-associating domain-containing protein)
- H10D18.5 (DUF7153 domain-containing protein)
- hot-4 (Homolog of Odr-2 (Two))
- idpa-3 (Glycine Rich Secreted Protein)
- ins-17 (Insulin-like peptide 17)
- K02F2.5 (Conserved secreted protein)
- K03A1.4 (EF-hand domain-containing protein)
- K07H8.11 (F-box associated domain-containing protein)
- K11H3.5 (uncharacterized protein)
- kcnl-1 (Calmodulin-binding domain-containing protein)
- kin-36 (Protein kinase domain-containing protein)
- lim-7 (LIM/homeobox protein lim-7)
- mab-21 (Protein male abnormal 21)
- mig-39 (HAT C-terminal dimerization domain-containing protein;Zinc finger BED domain-containing protein 39)
- mina-1 (Messenger RNA-binding inhibitor of apoptosis 1)
- nhr-42 (Nuclear hormone receptor family member nhr-42)
- nlp-67 (Neuropeptide-Like Protein)
- npr-2 (G-protein coupled receptors family 1 profile domain-containing protein)
- npr-29 (putative G-protein coupled receptor npr-29)
- nssp-22 (neuronal small secreted protein)
- nssp-23 (uncharacterized protein)
- nssp-32 (Neuropeptide-Like Protein)
- nssp-40 (Protein quiver)
- nssp-41 (MS Related Protein)
- nssp-57 (TransThyretin-Related family domain)
- nssp-74 (DUF19 domain-containing protein)
- nssp-81 (neuronal small secreted protein)
- prhg-1 (Pleckstrin homology domain-containing family G member 7)
- pugs-6 (BPTI/Kunitz inhibitor domain-containing protein)
- R05G6.1 (Phospholipid scramblase)
- rig-3 (Neuronal immunoglobulin domain-containing protein rig-3)
- ser-7 (G-protein coupled receptors family 1 profile domain-containing protein)
- ssp-28 (Saposin B-type domain-containing protein)
- T07F12.4 (Protein kinase domain-containing protein)
- T20B3.14 (Neuropeptide-Like Protein)
- T22F7.4 (DUF19 domain-containing protein)
- T25F10.4 (Neur_chan_LBD domain-containing protein)
- tph-1 (Biopterin-dependent aromatic amino acid hydroxylase family profile domain-containing protein)
- trh-1 (THR-like peptide hormone)
- Y116F11A.6 (CARD domain-containing protein)
- Y48C3A.5 (Serine-rich adhesin for platelets;uncharacterized protein)
- Y66D12A.24 (MARVEL domain-containing protein)
- zig-5 (Zwei Ig domain protein zig-5)

Genes expressed here: enriched, WBPaper00065841 (124):
- dgk-3 (putative diacylglycerol kinase 3)
- bus-1 (Acyltransferase)
- C05D10.4 (SAM domain-containing protein)
- fkh-5 (Putative forkhead-related transcription factor fkh-5)
- vab-2 (Ephrin RBD domain-containing protein)
- acr-20 (AcetylCholine Receptor)
- uig-1 (PH domain-containing protein;Protein vav)
- lat-1 (Latrophilin-like protein 1)
- flp-25 (FMRF-Like Peptide)
- F56C4.1 (uncharacterized protein)
- hot-3 (Homolog of Odr-2 (Two))
- F16F9.1 (LITAF domain-containing protein)
- sre-23 (Serpentine Receptor, class E (Epsilon))
- rund-1 (RUN domain-containing protein)
- ifas-3 (Ig-like domain-containing protein)
- slc-17.5 (Major facilitator superfamily (MFS) profile domain-containing protein)
- zipt-17 (Zrt (ZRT), Irt- (IRT-) like Protein Transporter)
- lgc-40 (Ligand-Gated ion Channel)
- ZC84.1 (uncharacterized protein)
- T11F9.1 (G-protein coupled receptors family 1 profile domain-containing protein)
- T14G11.4 (ncRNA)
- T05C1.2 (Protease III)
- ins-29 (INSulin related)
- Y9C12A.1 (Tumor protein p53-inducible protein 11)
- F40A3.4 (Envelope glycoprotein N)
- ZC404.1 (Polyprotein)
- srsx-20 (pseudo)
- nssp-66 (uncharacterized protein)
- trp-1 (Transient receptor ion channel domain-containing protein;Transient-receptor-potential-like protein)
- T14G11.6 (ncRNA)
- D2096.6 (DUF5346 domain-containing protein)
- gmeb-2 (SAND domain-containing protein)
- C30G12.1 (uncharacterized protein)
- Y53G8AL.4 (Apple domain-containing protein)
- ZK813.4 (PARP catalytic domain-containing protein)
- T25E4.2 (uncharacterized protein)
- nsph-1.1 (Nematode Specific Peptide family)
- D1081.4 (GTP-binding protein)
- R07B1.11 (uncharacterized protein)
- C32F10.4 (uncharacterized protein)
- glb-3 (Globin domain-containing protein)
- str-165 (Serpentine receptor class r-10)
- C10B5.3 (uncharacterized protein)
- clec-12 (C-type LECtin)
- ztf-11 (Zinc finger protein ztf-11)
- Y73B6BL.14 (DNA ligase ATP-dependent N-terminal domain-containing protein)
- H16D19.5 (pseudo)
- C30H6.5 (Apple domain-containing protein)
- K07H8.5 (uncharacterized protein)
- Y66C5A.1 (Phage protein)
- npr-7 (G-protein coupled receptors family 1 profile domain-containing protein)
- C47E8.3 (G-protein coupled receptors family 1 profile domain-containing protein)
- C05E11.3 (uncharacterized protein)
- crim-1 (Cysteine-rich motor neuron 1 protein;Cysteine-rich motor neuron 1 protein-like)
- chil-26 (GH18 domain-containing protein)
- cah-5 (Putative carbonic anhydrase 5)
- T13C2.2 (uncharacterized protein)
- glb-4 (GLOBIN domain-containing protein)
- K03A1.8 (ncRNA)
- nssp-35 (Activin_recp domain-containing protein)
- T22F3.10 (Major facilitator superfamily (MFS) profile domain-containing protein)
- H16D19.4 (pseudo)
- Y73B6BL.270 (uncharacterized protein)
- srsx-30 (G-protein coupled receptors family 1 profile domain-containing protein)
- Y46E12BL.8 (ncRNA)
- srg-69 (Serpentine receptor class gamma-69)
- hosl-1 (Hormone-sensitive lipase)
- acbp-7 (ACB domain-containing protein)
- B0198.3 (Protein kinase domain-containing protein)
- Y105C5B.17 (SCP domain-containing protein)
- pmr-1 (Calcium-transporting ATPase)
- ncs-5 (EF-hand domain-containing protein)
- clc-17 (Transmembrane 9 superfamily member)
- ZK265.7 (NAM-associated domain-containing protein)
- F16B4.5 (Heterogeneous nuclear ribonucleoprotein A1)
- srsx-17 (G-protein coupled receptors family 1 profile domain-containing protein)
- rpy-1 (43 kDa receptor-associated protein of the synapse homolog)
- cut-5 (Cuticlin-5)
- sdz-14 (SKN-1 Dependent Zygotic transcript)
- lgc-19 (Neur_chan_memb domain-containing protein;Neurotransmitter-gated ion-channel ligand-binding domain-containing protein)
- lgc-1 (Neur_chan_LBD domain-containing protein)
- R13H4.7 (G_PROTEIN_RECEP_F1_2 domain-containing protein)
- Y73B3A.2 (pseudo)
- Y37A1A.3 (Major facilitator superfamily (MFS) profile domain-containing protein)
- F46C5.7 (uncharacterized protein)
- T04A8.18 (F-box domain-containing protein)
- F20B6.9 (uncharacterized protein)
- C54G4.5 (uncharacterized protein)
- ZK721.3 (G_PROTEIN_RECEP_F1_2 domain-containing protein)
- shw-3 (BTB domain-containing protein)
- srbc-19 (Serpentine Receptor, class BC (Class B-like))
- F28C6.5 (Amelotin)
- lgc-29 (Neurotransmitter-gated ion-channel ligand-binding domain-containing protein)
- pbo-1 (EF-hand domain-containing protein)
- Y32F6A.4 (Amino acid transporter transmembrane domain-containing protein)
- hot-7 (Homolog of Odr-2 (Two))
- F19C6.4 (Peptidase_M13 domain-containing protein;Peptidase_M13_N domain-containing protein)
- iglr-3 (Ig-like domain-containing protein)
- F23H12.3 (IncG)
- T14G11.5 (ncRNA)
- F46C5.4 (uncharacterized protein)
- C17G10.3 (pseudo)
- T27F6.10 (uncharacterized protein)
- let-756 (Protein let-756)
- glct-6 (Galactosylgalactosylxylosylprotein 3-beta-glucuronosyltransferase)
- kin-32 (Inactive tyrosine-protein kinase kin-32)
- F07D3.3 (RRM domain-containing protein)
- M04B2.7 (uncharacterized protein)
- C23H3.9 (Lactamase_B domain-containing protein;MBL fold metallo-hydrolase;Metallo-beta-lactamase domain-containing protein)
- ZK563.7 (Apyrase)
- gap-1 (C2 domain-containing protein;GTPase Activating Protein family;Ras GTPase-activating protein gap-1)
- acr-17 (AcetylCholine Receptor;Neur_chan_memb domain-containing protein)
- T19C3.5 (LBP/BPI/CETP family protein)
- T02D1.4 (G-protein coupled receptors family 1 profile domain-containing protein)
- F54G2.1 (BAI1-associated protein 3)
- pac-1 (GTPase-activating protein pac-1;PH domain-containing protein;Rho-GAP domain-containing protein)
- Y47G6A.13 (non-specific serine/threonine protein kinase)
- T05A7.6 (Protein kinase domain-containing protein)
- ptrg-1 (Tyrosine-protein phosphatase 4)
- dbl-1 (Protein dbl-1)
- snb-2 (V-SNARE coiled-coil homology domain-containing protein)
- H14E04.2 (Winged helix-turn-helix domain-containing protein)
- ZK721.4 (G-protein coupled receptors family 1 profile domain-containing protein)
- hex-5 (beta-N-acetylhexosaminidase)

Identifier: WBbt:0003664
Parent terms: is a interneuron; is a motor neuron; is a pharyngeal neuron; part of metacorpus
